GO term: regulation of JNK cascade
Species: Bos taurus
Database: Gene Ontology annotations
Description: Any process that modulates the frequency, rate or extent of signal transduction mediated by the JNK cascade.
Identifier: GO:0046328
Parent terms: is a regulation of MAPK cascade
Regulates: regulates JNK cascade
Child terms with annotated genes: negative regulation of JNK cascade (12); positive regulation of JNK cascade (52)
Aspect: biological process
Evidence codes: IBA biological aspect of ancestor; IEA electronic annotation; ISS sequence or structural similarity

Genes annotated directly (1):
- IGF1R (insulin like growth factor 1 receptor): involved in, IBA; ISS

Genes annotated directly: involved in, IEA (8):
F2RL1, EPHB1, PHLPP1, MAPK8IP2, TRAF2, SH3RF2, MAPK8IP1, RAP2A

Further genes annotated to more specific terms (60):
- A0A3Q1LI24
- AGER (advanced glycosylation end-product specific receptor)
- AIDA (axin interactor, dorsalization associated)
- AXIN1 (axin 1)
- BIRC7 (baculoviral IAP repeat containing 7)
- CYLD (CYLD lysine 63 deubiquitinase)
- DAB2IP (DAB2 interacting protein)
- DACT1 (dishevelled binding antagonist of beta catenin 1)
- DKK1 (dickkopf WNT signaling pathway inhibitor 1)
- DNAJA1 (DnaJ heat shock protein family (Hsp40) member A1)
- DUSP10 (dual specificity phosphatase 10)
- DVL2 (dishevelled segment polarity protein 2)
- EDA2R (ectodysplasin A2 receptor)
- EDAR (ectodysplasin A receptor)
- EDN1 (endothelin 1)
- EPHA4 (EPH receptor A4)
- ERBB2 (erb-b2 receptor tyrosine kinase 2)
- ERN1 (endoplasmic reticulum to nucleus signaling 1)
- ERN2 (endoplasmic reticulum to nucleus signaling 2)
- FGF19 (fibroblast growth factor 19)
- FKTN (fukutin)
- FZD10 (frizzled class receptor 10)
- GADD45A (growth arrest and DNA damage inducible alpha)
- GADD45B (growth arrest and DNA damage inducible beta)
- GADD45G (growth arrest and DNA damage inducible gamma)
- GPS2 (G protein pathway suppressor 2)
- HDAC3 (histone deacetylase 3)
- HIPK2 (homeodomain interacting protein kinase 2)
- HRAS (HRas proto-oncogene, GTPase)
- KLHL31 (kelch like family member 31)
- MAP3K10 (mitogen-activated protein kinase kinase kinase 10)
- MAP3K11 (mitogen-activated protein kinase kinase kinase 11)
- MAP4K2 (mitogen-activated protein kinase kinase kinase kinase 2)
- MBIP (MAP3K12 binding inhibitory protein 1)
- NCOR1 (nuclear receptor corepressor 1)
- PTK2B (protein tyrosine kinase 2 beta)
- PYCARD (PYD and CARD domain containing)
- RASSF2 (Ras association domain family member 2)
- RIPK1 (receptor interacting serine/threonine kinase 1)
- RNF13 (ring finger protein 13)
- SERPINF2 (serpin family F member 2)
- SH3RF1 (SH3 domain containing ring finger 1)
- SH3RF3 (SH3 domain containing ring finger 3)
- TAOK1 (TAO kinase 1)
- TAOK2 (TAO kinase 2)
- TAOK3 (TAO kinase 3)
- TIRAP (TIR domain containing adaptor protein)
- TLR3 (toll like receptor 3)
- TLR9 (toll like receptor 9)
- TNFRSF11A (TNF receptor superfamily member 11a)
- TNFRSF19 (TNF receptor superfamily member 19)
- TNIK (TRAF2 and NCK interacting kinase)
- TPD52L1 (TPD52 like 1)
- TRAF4 (TNF receptor associated factor 4)
- TRAF6 (TNF receptor associated factor 6)
- UNC5CL (unc-5 family C-terminal like)
- WNT16 (Wnt family member 16)
- WNT5A (Wnt family member 5A)
- WNT7A (Wnt family member 7A)
- ZNF622 (zinc finger protein 622)
